# positive regulation of interleukin-3 production

Organism: Rattus norvegicus
Source: Gene Ontology annotations
Aspect: biological process
Evidence codes: ISO sequence orthology

Any process that activates or increases the frequency, rate, or extent of interleukin-3 production.

Genes annotated directly (2):
- Syk (spleen associated tyrosine kinase): acts upstream of or within, ISO
- Fcer1a (Fc epsilon receptor Ia): acts upstream of or within, ISO

Identifier: GO:0032752
Synonyms: positive regulation of IL-3 production; up regulation of interleukin-3 production; up-regulation of interleukin-3 production; upregulation of interleukin-3 production
Parent terms: is a positive regulation of cytokine production; is a regulation of interleukin-3 production
Regulates: positively regulates interleukin-3 production
